Rest (RE1-silencing transcription factor)
Mus musculus, RegNetwork

Targets (6):
- Ewsr1 (Ewing sarcoma breakpoint region 1)
- Htt (huntingtin)
- L3mbtl2 (L3MBTL2 polycomb repressive complex 1 subunit)
- Nanog (Nanog homeobox)
- Nr0b1 (nuclear receptor subfamily 0, group B, member 1)
- Sp3 (trans-acting transcription factor 3)
